Organism: Homo sapiens
Source: Harmonizome dataset DGIdb Drug Targets 2026
Set type: drug
Association: protein-drug associations by data aggregation and curation
Measurement: association by data aggregation

Genes (7):
- SMARCA2 (SWI/SNF related BAF chromatin remodeling complex subunit ATPase 2)
- RAD54L (RAD54 like)
- RAD52 (RAD52 DNA repair protein)
- FEN1 (flap structure-specific endonuclease 1)
- POLI (DNA polymerase iota)
- GMNN (geminin DNA replication inhibitor)
- NFE2L2 (NFE2 like bZIP transcription factor 2)

Gene list: AMINACRINE HYDROCHLORIDE
Link: https://dgidb.org/results?searchType=drug&searchTerms=AMINACRINE HYDROCHLORIDE
